flavokawain A
Homo sapiens, Harmonizome dataset CTD Gene-Chemical Interactions

Link: http://ctdbase.org/detail.go?type=chem&acc=C500809
Set type: chemical
Association: gene-chemical associations by manual literature curation
Measurement: association by literature curation

Genes (9):
FOS IL1B IL6 JUN NFKBIA NOS2 PTGS2 RELA TNF
